miR-214-5p
Homo sapiens, TargetScan Human 7.2

Method: predicted from conserved seed matches in 3' UTRs; 8mer sites are usually the strongest, then 7mer-m8 and 7mer-A1

Predicted targets whose best site is 7mer-a1 (62):
HNRNPF, MBNL1, HNRNPA0, PCGF3, PTPRJ, ZG16, FASLG, URI1, AKT3, RPS21, THBD, CD180, NSUN5, PRP4K, OSR1, BZW1, RAB30, YAF2, DNAJC16, TMED7-TICAM2, TIFAB, PHKA2, LINC01554, DRC9, ZFAND5,
IL13RA1, VTI1A, SEMA4C, SNX11, RORB, FANCA, NDUFB9, ARMC8, DPY19L1, SNAP25, PIP4K2B, CRIM1, IGDCC4, CXCR5, KLF10, SUZ12, NFAM1, IRX5, HNRNPUL1, CFL2, ST8SIA2, PPM1A, PPTC7, DLGAP4, KCNMB4,
DPYSL5, FOXP2, LRRN1, NELL2, PDGFRA, DBNL, KANSL1L, HSPA4L, AFF1, MFGE8, SRGAP3, CENPO

Predicted targets whose best site is 7mer-m8 (79):
- ABCA10 (ATP binding cassette subfamily A member 10)
- AGO1 (argonaute RISC component 1)
- AIFM2 (AIF family member 2, ferroptosis suppressor)
- ANKRD52 (ankyrin repeat domain 52)
- AP001267.2
- ASB6 (ankyrin repeat and SOCS box containing 6)
- CBLN3 (cerebellin 3 precursor)
- CBX5 (chromobox 5)
- CDC27 (cell division cycle 27)
- CDC50A (cell division cycle 50 P4-ATPase accessory subunit A)
- CEP20 (centrosomal protein 20)
- CEP41 (centrosomal protein 41)
- CRY2 (cryptochrome circadian regulator 2)
- CTIF (cap binding complex dependent translation initiation factor)
- CYB561 (cytochrome b561)
- DDI2 (DDI proteasomal shuttling factor 2)
- DPYSL3 (dihydropyrimidinase like 3)
- DRC8 (dynein regulatory complex subunit 8)
- E2F2 (E2F transcription factor 2)
- ELMOD3 (ELMO domain containing 3)
- FAM169A (family with sequence similarity 169 member A)
- FGF2 (fibroblast growth factor 2)
- FLNB (filamin B)
- GBX2 (gastrulation brain homeobox 2)
- GINS2 (GINS complex subunit 2)
- GLYCTK (glycerate kinase)
- GPR39 (G protein-coupled receptor 39)
- HAP1 (huntingtin associated protein 1)
- HMG20A (high mobility group 20A)
- HSPA4 (heat shock protein family A (Hsp70) member 4)
- IGFBP5 (insulin like growth factor binding protein 5)
- INF2 (inverted formin 2)
- KCNK5 (potassium two pore domain channel subfamily K member 5)
- KIAA1755 (KIAA1755)
- LGSN (lengsin, lens protein with glutamine synthetase domain)
- LHX4 (LIM homeobox 4)
- MARVELD1 (MARVEL domain containing 1)
- MELTF (melanotransferrin)
- MFSD6 (major facilitator superfamily domain containing 6)
- MGAT5 (alpha-1,6-mannosylglycoprotein 6-beta-N-acetylglucosaminyltransferase)
- MRM2 (mitochondrial rRNA methyltransferase 2)
- MRPL17 (mitochondrial ribosomal protein L17)
- MTMR3 (myotubularin related protein 3)
- NAGA (alpha-N-acetylgalactosaminidase)
- NHEJ1 (non-homologous end joining factor 1)
- NR6A1 (nuclear receptor subfamily 6 group A member 1)
- ONECUT3 (one cut homeobox 3)
- PAK4 (p21 (RAC1) activated kinase 4)
- PAX8 (paired box 8)
- PDE3B (phosphodiesterase 3B)
- PITPNA (phosphatidylinositol transfer protein alpha)
- PLXNB2 (plexin B2)
- POMT2 (protein O-mannosyltransferase 2)
- PWWP2A (PWWP domain containing 2A)
- ROCK1 (Rho associated coiled-coil containing protein kinase 1)
- RTL5 (retrotransposon Gag like 5)
- SERTAD4 (SERTA domain containing 4)
- SETD3 (SET domain containing 3, actin N3(tau)-histidine methyltransferase)
- SGSM2 (small G protein signaling modulator 2)
- SIX1 (SIX homeobox 1)
- SLC29A1 (solute carrier family 29 member 1 (Augustine blood group))
- SMARCC2 (SWI/SNF related BAF chromatin remodeling complex subunit C2)
- SPPL3 (signal peptide peptidase like 3)
- STK24 (serine/threonine kinase 24)
- TAF10 (TATA-box binding protein associated factor 10)
- TCEANC2 (transcription elongation factor A N-terminal and central domain containing 2)
- TNIK (TRAF2 and NCK interacting kinase)
- TRIM44 (TRIM family member 44)
- UBXN7 (UBX domain protein 7)
- UPF2 (UPF2 regulator of nonsense mediated mRNA decay)
- USP27X (ubiquitin specific peptidase 27 X-linked)
- WASL (WASP like actin nucleation promoting factor)
- WIZ (WIZ zinc finger)
- WSCD1 (WSC domain sialate O sulfotransferase 1)
- WWC1 (WW and C2 domain containing 1)
- ZBTB20 (zinc finger and BTB domain containing 20)
- ZDHHC18 (zDHHC palmitoyltransferase 18)
- ZNF148 (zinc finger protein 148)
- ZNF207 (zinc finger protein 207)

Predicted targets whose best site is 8mer (66):
- SOX4 (SRY-box transcription factor 4)
- TWIST1 (twist family bHLH transcription factor 1)
- IRS4 (insulin receptor substrate 4)
- ERG28 (ergosterol biosynthesis 28 homolog)
- HECW2 (HECT, C2 and WW domain containing E3 ubiquitin protein ligase 2)
- PLAGL2 (PLAG1 like zinc finger 2)
- BMP8A (bone morphogenetic protein 8a)
- CNTN2 (contactin 2)
- POU2F2 (POU class 2 homeobox 2)
- SELENON (selenoprotein N)
- KCNC4 (potassium voltage-gated channel subfamily C member 4)
- JAG1 (jagged canonical Notch ligand 1)
- NXF1 (nuclear RNA export factor 1)
- HOXA13 (homeobox A13)
- ITPKC (inositol-trisphosphate 3-kinase C)
- FAM222B (family with sequence similarity 222 member B)
- PDK3 (pyruvate dehydrogenase kinase 3)
- CISH (cytokine inducible SH2 containing protein)
- MYOG (myogenin)
- GPR173 (G protein-coupled receptor 173)
- VPS53 (VPS53 subunit of GARP complex)
- NCOA2 (nuclear receptor coactivator 2)
- GFRA1 (GDNF family receptor alpha 1)
- TFDP1 (transcription factor Dp-1)
- HDC (histidine decarboxylase)
- BUB3 (BUB3 mitotic checkpoint protein)
- TMEM151B (transmembrane protein 151B)
- TRIM71 (tripartite motif containing 71)
- VXN (vexin)
- RRP8 (ribosomal RNA processing 8)
- CNNM1 (cyclin and CBS domain divalent metal cation transport mediator 1)
- ITGA10 (integrin subunit alpha 10)
- KLF12 (KLF transcription factor 12)
- PARS2 (prolyl-tRNA synthetase 2, mitochondrial)
- SMC1A (structural maintenance of chromosomes 1A)
- NBR1 (NBR1 autophagy cargo receptor)
- RBM28 (RNA binding motif protein 28)
- KDM2A (lysine demethylase 2A)
- MICAL3 (microtubule associated monooxygenase, calponin and LIM domain containing 3)
- ANKRD65 (ankyrin repeat domain 65)
- UBXN2B (UBX domain protein 2B)
- RPL9 (ribosomal protein L9)
- TSKU (tsukushi, small leucine rich proteoglycan)
- TENM2 (teneurin transmembrane protein 2)
- SLC25A11 (solute carrier family 25 member 11)
- STK35 (serine/threonine kinase 35)
- TNMD (tenomodulin)
- ITGA9 (integrin subunit alpha 9)
- TTF2 (transcription termination factor 2)
- OXER1 (oxoeicosanoid receptor 1)
- USH1G (USH1 protein network component sans)
- RBM24 (RNA binding motif protein 24)
- CCDC9B (coiled-coil domain containing 9B)
- SLC43A1 (solute carrier family 43 member 1)
- DLST (dihydrolipoamide S-succinyltransferase)
- INO80 (INO80 complex ATPase subunit)
- RNF214 (ring finger protein 214)
- PGS1 (phosphatidylglycerophosphate synthase 1)
- QTRT2 (queuine tRNA-ribosyltransferase accessory subunit 2)
- RP11-422N16.3
- TMEM51 (transmembrane protein 51)
- RABEP2 (rabaptin, RAB GTPase binding effector protein 2)
- SMAD4 (SMAD family member 4)
- TERF2 (telomeric repeat binding factor 2)
- KLF5 (KLF transcription factor 5)
- TNFSF15 (TNF superfamily member 15)
